regulation of RNA stability
Bos taurus, Gene Ontology annotations

Any process that modulates the propensity of RNA molecules to degradation. Includes processes that both stabilize and destabilize RNAs.

Identifier: GO:0043487
Parent terms: is a regulation of catabolic process; is a post-transcriptional regulation of gene expression; is a regulation of RNA metabolic process; is a regulation of biological quality
Regulates: regulates RNA catabolic process
Child terms with annotated genes: regulation of tRNA stability (3); regulation of mRNA stability (111); RNA stabilization (47); regulation of rRNA stability (1); RNA destabilization (57)
Aspect: biological process
Evidence codes: IEA electronic annotation

Genes annotated directly: involved in, IEA (4):
METTL14 METTL3 PARN METTL4

Further genes annotated to more specific terms (118):
- ADARB2 (adenosine deaminase RNA specific B2 (inactive))
- AGO2 (argonaute RISC catalytic component 2)
- AGO3 (argonaute RISC catalytic component 3)
- ALKBH5 (alkB homolog 5, RNA demethylase)
- ANGEL2 (angel homolog 2)
- APEX1 (apurinic/apyrimidinic endodeoxyribonuclease 1)
- ARID5A (AT-rich interaction domain 5A)
- AXIN2 (axin 2)
- CARHSP1 (calcium regulated heat stable protein 1)
- CNOT1 (CCR4-NOT transcription complex subunit 1)
- CNOT3 (CCR4-NOT transcription complex subunit 3)
- CNOT7 (CCR4-NOT transcription complex subunit 7)
- CNOT9 (CCR4-NOT transcription complex subunit 9)
- CPEB3 (cytoplasmic polyadenylation element binding protein 3)
- CRYZ (crystallin zeta)
- CSDE1 (cold shock domain containing E1)
- DCP1A (decapping mRNA 1A)
- DCP1B (decapping mRNA 1B)
- DCP2 (decapping mRNA 2)
- DCPS (decapping enzyme, scavenger)
- DDX49 (DEAD-box helicase 49)
- DHX36 (DEAH-box helicase 36)
- DHX9 (DExH-box helicase 9)
- DIS3L2 (DIS3 like 3'-5' exoribonuclease 2)
- DND1 (DND microRNA-mediated repression inhibitor 1)
- DXO (decapping exoribonuclease)
- E2F1 (E2F transcription factor 1)
- ELAVL1 (ELAV like RNA binding protein 1)
- ELAVL4 (ELAV like RNA binding protein 4)
- F1N7K4
- FAM76B (family with sequence similarity 76 member B)
- FASTK (Fas activated serine/threonine kinase)
- FASTKD1 (FAST kinase domains 1)
- FASTKD2 (FAST kinase domains 2)
- FASTKD3 (FAST kinase domains 3)
- FASTKD4 (FASTK mitochondrial RNA regulator 4)
- FASTKD5 (FAST kinase domains 5)
- FTO (FTO alpha-ketoglutarate dependent dioxygenase)
- FXR1 (FMR1 autosomal homolog 1)
- FXR2 (FMR1 autosomal homolog 2)
- GTSF1 (gametocyte specific factor 1)
- HNRNPD (heterogeneous nuclear ribonucleoprotein D)
- IGF2BP1 (insulin like growth factor 2 mRNA binding protein 1)
- IGF2BP3 (insulin like growth factor 2 mRNA binding protein 3)
- IKBKE (inhibitor of nuclear factor kappa B kinase subunit epsilon)
- KHSRP (KH-type splicing regulatory protein)
- LARP1 (La ribonucleoprotein 1, translational regulator)
- LARP4B (La ribonucleoprotein 4B)
- LSM1 (LSM1 homolog, mRNA degradation associated)
- MEIOC (meiosis specific with coiled-coil domain)
- METTL1 (methyltransferase 1, tRNA methylguanosine)
- METTL16 (methyltransferase 16, RNA N6-adenosine)
- MOV10 (Mov10 RNA helicase)
- NAF1 (nuclear assembly factor 1 ribonucleoprotein)
- NANOS1 (nanos C2HC-type zinc finger 1)
- NANOS2 (nanos C2HC-type zinc finger 2)
- NANOS3 (nanos C2HC-type zinc finger 3)
- NICOL1 (NELL2 interacting cell ontogeny regulator 1)
- NOCT (nocturnin)
- NRDE2 (NRDE-2, necessary for RNA interference, domain containing)
- PABPC1 (poly(A) binding protein cytoplasmic 1)
- PABPN1L (PABPN1 like, cytoplasmic)
- PAN2 (poly(A) specific ribonuclease subunit PAN2)
- PAN3 (poly(A) specific ribonuclease subunit PAN3)
- PATL1 (PAT1 homolog 1, processing body mRNA decay factor)
- PATL2 (PAT1 homolog 2)
- PDE12 (phosphodiesterase 12)
- PHAX (phosphorylated adaptor for RNA export)
- PIAS4 (protein inhibitor of activated STAT 4)
- PIWIL1 (piwi like RNA-mediated gene silencing 1)
- PIWIL2 (piwi like RNA-mediated gene silencing 2)
- PNLDC1 (PARN like ribonuclease domain containing exonuclease 1)
- PNPT1 (polyribonucleotide nucleotidyltransferase 1)
- PRRC2A (proline rich coiled-coil 2A)
- PUM1 (pumilio RNA binding family member 1)
- PUM2 (pumilio RNA binding family member 2)
- QKI (QKI, KH domain containing RNA binding)
- RBM33 (RNA binding motif protein 33)
- RBM47 (RNA binding motif protein 47)
- RC3H1 (ring finger and CCCH-type domains 1)
- RC3H2 (ring finger and CCCH-type domains 2)
- RIDA (reactive intermediate imine deaminase A homolog)
- RNH1 (ribonuclease/angiogenin inhibitor 1)
- ROCK1 (Rho associated coiled-coil containing protein kinase 1)
- SAMD4A (sterile alpha motif domain containing 4A)
- SAMD4B (sterile alpha motif domain containing 4B)
- SYNCRIP (synaptotagmin binding cytoplasmic RNA interacting protein)
- TARDBP (TAR DNA binding protein)
- TENT4A (terminal nucleotidyltransferase 4A)
- TENT4B (terminal nucleotidyltransferase 4B)
- TENT5B (terminal nucleotidyltransferase 5B)
- TENT5C (terminal nucleotidyltransferase 5C)
- TENT5D (terminal nucleotidyltransferase 5D)
- THRAP3 (thyroid hormone receptor associated protein 3)
- TIRAP (TIR domain containing adaptor protein)
- TNRC6B (trinucleotide repeat containing adaptor 6B)
- TNRC6C (trinucleotide repeat containing adaptor 6C)
- TRAF2 (TNF receptor associated factor 2)
- TRAF3IP2 (TRAF3 interacting protein 2)
- TRAF5 (TNF receptor associated factor 5)
- TRDMT1 (tRNA aspartic acid methyltransferase 1)
- TUT1 (terminal uridylyl transferase 1, U6 snRNA-specific)
- TUT4 (terminal uridylyl transferase 4)
- TUT7 (terminal uridylyl transferase 7)
- VIM (vimentin)
- VIP (vasoactive intestinal peptide)
- YBX1 (Y-box binding protein 1)
- YTHDF1 (YTH N6-methyladenosine RNA binding protein F1)
- YTHDF2 (YTH N6-methyladenosine RNA binding protein F2)
- YTHDF3 (YTH N6-methyladenosine RNA binding protein F3)
- ZC3H12A (zinc finger CCCH-type containing 12A)
- ZC3H12B (zinc finger CCCH-type containing 12B)
- ZC3H12D (zinc finger CCCH-type containing 12D)
- ZC3H14 (zinc finger CCCH-type containing 14)
- ZC3H18 (zinc finger CCCH-type containing 18)
- ZFP36 (ZFP36 ring finger protein)
- ZFP36L1 (ZFP36 ring finger protein like 1)
- ZFP36L2 (ZFP36 ring finger protein like 2)
